Gene group: M16 non-peptidase homologs (M16-NPH)
Species: Drosophila melanogaster
Database: FlyBase gene groups
Identifier: FBgg0001496
Parent terms: subgroup of Metallo-type non-peptidase homologs (M-NPH); subgroup of Peptidase family m16 (M16)

Members (2):
- CG8728 (uncharacterized protein)
- UQCR-C2 (Ubiquinol-cytochrome c reductase core protein 2)
